# keratinocyte migration (GO:0051546)

Organism: Mus musculus
Source: miEAA, GO Annotations indirect mature

microRNAs (6):
mmu-miR-31-5p mmu-miR-466h-5p mmu-miR-466j mmu-miR-466m-5p mmu-miR-466n-5p mmu-miR-669m-5p
